Organism: Caenorhabditis elegans
Source: Alliance of Genome Resources disease annotations
Evidence codes: IEA electronic annotation

Associated genes (2):
- ntr-1 (G-protein coupled receptors family 1 profile domain-containing protein;Nematocin receptor 1): implicated via orthology, IEA based on AVPR2 (Hsa), Avpr2 (Mmu)
- ntr-2 (Nematocin receptor 2): implicated via orthology, IEA based on AVPR2 (Hsa), Avpr2 (Mmu)

Disease: X-linked nephrogenic diabetes insipidus
A nephrogenic diabetes insipidus that is characterized by the inability of the renal collecting ducts to absorb water in response to antidiuretic hormone and that has material basis in a mutation in the gene encoding the vasopressin V2 receptor (AVPR2) on chromosome Xq28.
Identifier: DOID:0081060
Synonyms: NDI1; Nephrogenic Diabetes Insipidus 1; nephrogenic diabetes insipidus type 1; nephrogenic diabetes insipidus, type I; X-linked nephrogenic diabetes insipidus 1; XNDI
Parent terms: is a X-linked recessive disease; is a nephrogenic diabetes insipidus
